# Activation Of Phototransduction Cascade R-HSA-2485179

Organism: Homo sapiens
Source: Enrichr library Reactome 2022
Set type: genes taking part in a curated pathway
Resource: https://reactome.org/download-data

Genes (11):
CNGA1, CNGB1, GNAT1, GNB1, GNGT1, PDE6A, PDE6B, PDE6G, RHO, RNF7, SLC24A1
